Organism: Mus musculus
Source: MSigDB 2026.2.Mm, Mammalian Phenotype Ontology

Members (8):
Ocm, Espn, Sod1, Pou4f3, Adgrv1, Gata3, Atp2b2, Ercc6

Gene list: MP_PILLAR_CELL_DEGENERATION
degeneration or loss of the supporting cells that form the inner and outer walls of the tunnel in the organ of Corti
Exact source: MP:0004586
